adipokinetic hormone receptor activity
Homo sapiens, Gene Ontology annotations

Combining with an adipokinetic hormone to initiate a change in cell activity. Adipokinetic hormones (AKHs) are protein or peptide hormones that are important for sugar and fat homeostasis in metazoa. In insects, they mobilize sugar and lipids from the insect fat body during energy-requiring activities such as flight and locomotion. They also contribute to hemolymph sugar homeostasis.

Identifier: GO:0097003
Synonyms: AKH receptor activity
Parent terms: is a protein-hormone receptor activity
Aspect: molecular function
Evidence codes: IDA direct assay

Genes annotated directly (4):
- ADIPOR1 (adiponectin receptor 1): enables, IDA PMID:12802337
- ADIPOR2 (adiponectin receptor 2): enables, IDA PMID:12802337
- CMKLR1 (chemerin chemokine-like receptor 1): enables, IDA PMID:27716822
- CMKLR2 (chemerin chemokine-like receptor 2): enables, IDA PMID:27716822
